Relations of Homo sapiens ACOX2 in curated interaction databases, through Pathway Commons

ACOX2 interacts with CLK1 (BioGRID) [PMID 26167880]; DYNLT1 (IntAct/BioGRID) [PMID 32296183]; PEX5 (BioGRID) [PMID 20178365]; SLMAP (IntAct/BioGRID) [PMID 28514442]; STRN3 (IntAct/BioGRID) [PMID 28514442, 33961781].